Transcription factor: exd (extradenticle)
Species: Drosophila melanogaster
Database: TFLink, small-scale evidence

Targets (14):
- CG34347 (uncharacterized protein): electrophoretic mobility shift assay [REDfly]; PMID 20965965, 20398649; electrophoretic mobility shift assay [REDfly]; PMID 20965965, 20398649
- CycE (Cyclin E): electrophoretic mobility shift assay [REDfly]; PMID 20965965, 19799999
- Dfd (Deformed): inferred by curator [ORegAnno]; PMID 26578589, 9155029
- Dll (Distal-less): chromatin immunoprecipitation assay,electrophoretic mobility shift assay [GTRD,REDfly]; PMID 12408801, 27058369, 27924024, 20965965
- dpp (decapentaplegic): DNase I footprinting,electrophoretic mobility shift assay,inferred by curator [ORegAnno,REDfly]; PMID 22824425, 7859741, 7915199, 26578589, 20965965
- grim (grim): electrophoretic mobility shift assay [REDfly]; PMID 20965965, 29023471
- lab (labial): electrophoretic mobility shift assay [REDfly]; PMID 20965965, 9405369, 20398649
- ovo (ovo): electrophoretic mobility shift assay [REDfly]; PMID 25557079, 29610332, 20965965
- pnt (pointed): electrophoretic mobility shift assay [REDfly]; PMID 28715417, 20965965
- rho (rhomboid): electrophoretic mobility shift assay [REDfly]; PMID 20965965, 18694568
- slp2 (sloppy paired 2): electrophoretic mobility shift assay [REDfly]; PMID 20965965, 22537495
- sna (snail): electrophoretic mobility shift assay [REDfly]; PMID 20965965, 29225023
- ss (spineless): electrophoretic mobility shift assay [REDfly]; PMID 20965965, 20727877; electrophoretic mobility shift assay [REDfly]; PMID 20965965, 20727877
- vvl (ventral veins lacking): electrophoretic mobility shift assay [REDfly]; PMID 20965965, 31399572
